polyclonal hypergammaglobulinemia
Mus musculus, Rat Genome Database disease ontology annotations

Identifier: DOID:2344
Parent terms: is a plasma protein metabolism disease
Evidence codes: IAGP association of genotype and phenotype

Genes annotated directly (1):
- Copg1 (coatomer protein complex, subunit gamma 1): IAGP from MouseDO
